heterotopia, periventricular, X-linked dominant
Homo sapiens, GenCC gene-disease validity submissions

Identifier: MONDO:0010233

Genes (1):
- FLNA (filamin A): definitive (x-linked, Ambry Genetics); definitive (x-linked, Illumina) PMID:9883725 PMID:17172441; strong (x-linked, Labcorp Genetics (formerly Invitae)) PMID:9883725 PMID:11532987; definitive (x-linked, G2P) PMID:8290091 PMID:9883725
